# ARID5B (AT-rich interaction domain 5B)

Organism: Homo sapiens
Source: TransmiR v3, ChIP-seq

Level 1: binding at a predicted promoter (267):
hsa-let-7c, hsa-mir-101-2, hsa-mir-10392, hsa-mir-10397, hsa-mir-103a-2, hsa-mir-10523, hsa-mir-106b, hsa-mir-107, hsa-mir-11401, hsa-mir-1179, hsa-mir-1180, hsa-mir-1184-1, hsa-mir-1185-1, hsa-mir-1185-2, hsa-mir-1199, hsa-mir-1200, hsa-mir-1208, hsa-mir-12118, hsa-mir-12119, hsa-mir-12122, hsa-mir-12128, hsa-mir-12130, hsa-mir-12132, hsa-mir-12136, hsa-mir-1225,
hsa-mir-1227, hsa-mir-1234, hsa-mir-1237, hsa-mir-1243, hsa-mir-1250, hsa-mir-1252, hsa-mir-1256, hsa-mir-1258, hsa-mir-125b-2, hsa-mir-1271, hsa-mir-1284, hsa-mir-1289-1, hsa-mir-1301, hsa-mir-1302-10, hsa-mir-1302-2, hsa-mir-1302-3, hsa-mir-1304, hsa-mir-1305, hsa-mir-130a, hsa-mir-1343, hsa-mir-1469, hsa-mir-146a, hsa-mir-146b, hsa-mir-153-1, hsa-mir-153-2,
hsa-mir-1538, hsa-mir-181a-2, hsa-mir-181b-2, hsa-mir-1827, hsa-mir-196a-1, hsa-mir-219a-1, hsa-mir-23b, hsa-mir-24-1, hsa-mir-2467, hsa-mir-25, hsa-mir-2682, hsa-mir-26a-2, hsa-mir-26b, hsa-mir-27b, hsa-mir-29b-2, hsa-mir-29c, hsa-mir-3122, hsa-mir-3133, hsa-mir-3134, hsa-mir-3137, hsa-mir-3142, hsa-mir-3145, hsa-mir-3148, hsa-mir-3150b, hsa-mir-3155a,
hsa-mir-3159, hsa-mir-3163, hsa-mir-3180-1, hsa-mir-3180-2, hsa-mir-3180-3, hsa-mir-3180-4, hsa-mir-3180-5, hsa-mir-3184, hsa-mir-3193, hsa-mir-3194, hsa-mir-3200, hsa-mir-326, hsa-mir-335, hsa-mir-338, hsa-mir-339, hsa-mir-33b, hsa-mir-3529, hsa-mir-3605, hsa-mir-3622a, hsa-mir-3622b, hsa-mir-3649, hsa-mir-3664, hsa-mir-3675, hsa-mir-3677, hsa-mir-3680-2,
hsa-mir-371a, hsa-mir-371b, hsa-mir-372, hsa-mir-373, hsa-mir-381, hsa-mir-3913-1, hsa-mir-3913-2, hsa-mir-3926-1, hsa-mir-3926-2, hsa-mir-3927, hsa-mir-3941, hsa-mir-3976, hsa-mir-422a, hsa-mir-4256, hsa-mir-4317, hsa-mir-4429, hsa-mir-4437, hsa-mir-4440, hsa-mir-4441, hsa-mir-4444-1, hsa-mir-4449, hsa-mir-4471, hsa-mir-4479, hsa-mir-4505, hsa-mir-4514,
hsa-mir-4522, hsa-mir-4526, hsa-mir-455, hsa-mir-4633, hsa-mir-4638, hsa-mir-4640, hsa-mir-4648, hsa-mir-4659b, hsa-mir-4660, hsa-mir-4667, hsa-mir-4669, hsa-mir-4672, hsa-mir-4678, hsa-mir-4696, hsa-mir-4699, hsa-mir-4706, hsa-mir-4716, hsa-mir-4718, hsa-mir-4726, hsa-mir-4728, hsa-mir-4729, hsa-mir-4734, hsa-mir-4747, hsa-mir-4751, hsa-mir-4755,
hsa-mir-4757, hsa-mir-4761, hsa-mir-4785, hsa-mir-4793, hsa-mir-4795, hsa-mir-4796, hsa-mir-486-1, hsa-mir-487b, hsa-mir-489, hsa-mir-4999, hsa-mir-499b, hsa-mir-5004, hsa-mir-5093, hsa-mir-5187, hsa-mir-5190, hsa-mir-5192, hsa-mir-5194, hsa-mir-5197, hsa-mir-539, hsa-mir-544a, hsa-mir-548al, hsa-mir-548aw, hsa-mir-548d-2, hsa-mir-548f-3, hsa-mir-548h-2,
hsa-mir-548s, hsa-mir-548v, hsa-mir-549a, hsa-mir-5584, hsa-mir-5589, hsa-mir-563, hsa-mir-564, hsa-mir-568, hsa-mir-5688, hsa-mir-5690, hsa-mir-5696, hsa-mir-5702, hsa-mir-5703, hsa-mir-5704, hsa-mir-5707, hsa-mir-5708, hsa-mir-5787, hsa-mir-595, hsa-mir-604, hsa-mir-606, hsa-mir-6073, hsa-mir-6076, hsa-mir-608, hsa-mir-6080, hsa-mir-6081,
hsa-mir-612, hsa-mir-616, hsa-mir-617, hsa-mir-618, hsa-mir-621, hsa-mir-626, hsa-mir-6505, hsa-mir-6511a-2, hsa-mir-6513, hsa-mir-653, hsa-mir-655, hsa-mir-657, hsa-mir-661, hsa-mir-6715a, hsa-mir-6715b, hsa-mir-6728, hsa-mir-6730, hsa-mir-6737, hsa-mir-6744, hsa-mir-6745, hsa-mir-6752, hsa-mir-6753, hsa-mir-6755, hsa-mir-6762, hsa-mir-6770-2,
hsa-mir-6771, hsa-mir-6772, hsa-mir-6773, hsa-mir-6775, hsa-mir-6777, hsa-mir-6780b, hsa-mir-6784, hsa-mir-6785, hsa-mir-6787, hsa-mir-6789, hsa-mir-6796, hsa-mir-6806, hsa-mir-6814, hsa-mir-6823, hsa-mir-6842, hsa-mir-6859-2, hsa-mir-6867, hsa-mir-6868, hsa-mir-6872, hsa-mir-6883, hsa-mir-6886, hsa-mir-6889, hsa-mir-7-1, hsa-mir-7-2, hsa-mir-7-3,
hsa-mir-7161, hsa-mir-759, hsa-mir-7704, hsa-mir-7973-1, hsa-mir-7973-2, hsa-mir-8075, hsa-mir-8082, hsa-mir-8086, hsa-mir-885, hsa-mir-889, hsa-mir-93, hsa-mir-938, hsa-mir-940, hsa-mir-9718, hsa-mir-9898, hsa-mir-9986, hsa-mir-99a

Level 2: binding at a promoter supported by high-throughput data (231):
hsa-let-7i, hsa-mir-103a-1, hsa-mir-1226, hsa-mir-1236, hsa-mir-1248, hsa-mir-1253, hsa-mir-1254-1, hsa-mir-1273c, hsa-mir-1278, hsa-mir-1287, hsa-mir-1288, hsa-mir-1292, hsa-mir-1296, hsa-mir-1302-4, hsa-mir-1303, hsa-mir-1306, hsa-mir-1322, hsa-mir-140, hsa-mir-147b, hsa-mir-1539, hsa-mir-1908, hsa-mir-1914, hsa-mir-1915, hsa-mir-192, hsa-mir-194-2,
hsa-mir-208b, hsa-mir-21, hsa-mir-2116, hsa-mir-2277, hsa-mir-2278, hsa-mir-2909, hsa-mir-3064, hsa-mir-30b, hsa-mir-30c-1, hsa-mir-30d, hsa-mir-30e, hsa-mir-3115, hsa-mir-3116-1, hsa-mir-3121, hsa-mir-3128, hsa-mir-3130-2, hsa-mir-3136, hsa-mir-3140, hsa-mir-3144, hsa-mir-3146, hsa-mir-3150a, hsa-mir-3157, hsa-mir-3177, hsa-mir-3179-1, hsa-mir-3179-4,
hsa-mir-3189, hsa-mir-3192, hsa-mir-320a, hsa-mir-324, hsa-mir-33a, hsa-mir-340, hsa-mir-3607, hsa-mir-3611, hsa-mir-3614, hsa-mir-3618, hsa-mir-3646, hsa-mir-3651, hsa-mir-3653, hsa-mir-3655, hsa-mir-3662, hsa-mir-3680-1, hsa-mir-3684, hsa-mir-375, hsa-mir-3921, hsa-mir-3942, hsa-mir-423, hsa-mir-4263, hsa-mir-4300, hsa-mir-4315-1, hsa-mir-4315-2,
hsa-mir-4422, hsa-mir-4434, hsa-mir-4435-1, hsa-mir-4435-2, hsa-mir-4438, hsa-mir-4448, hsa-mir-4451, hsa-mir-4453, hsa-mir-4459, hsa-mir-4467, hsa-mir-4470, hsa-mir-4485, hsa-mir-4503, hsa-mir-4506, hsa-mir-4511, hsa-mir-4512, hsa-mir-4515, hsa-mir-4519, hsa-mir-4523, hsa-mir-4639, hsa-mir-4642, hsa-mir-4644, hsa-mir-4646, hsa-mir-4647, hsa-mir-4651,
hsa-mir-4707, hsa-mir-4720, hsa-mir-4721, hsa-mir-4723, hsa-mir-4727, hsa-mir-4730, hsa-mir-4741, hsa-mir-4744, hsa-mir-4756, hsa-mir-4765, hsa-mir-4771-2, hsa-mir-4774, hsa-mir-4777, hsa-mir-4779, hsa-mir-4782, hsa-mir-4786, hsa-mir-4804, hsa-mir-499a, hsa-mir-5000, hsa-mir-5001, hsa-mir-5006, hsa-mir-5009, hsa-mir-5010, hsa-mir-5047, hsa-mir-5089,
hsa-mir-5090, hsa-mir-5091, hsa-mir-5094, hsa-mir-5193, hsa-mir-544b, hsa-mir-548a-3, hsa-mir-548ar, hsa-mir-548at, hsa-mir-548b, hsa-mir-548bb, hsa-mir-548d-1, hsa-mir-548o-2, hsa-mir-548u, hsa-mir-550a-1, hsa-mir-552, hsa-mir-554, hsa-mir-558, hsa-mir-5591, hsa-mir-562, hsa-mir-5687, hsa-mir-5692b, hsa-mir-5697, hsa-mir-5706, hsa-mir-578, hsa-mir-579,
hsa-mir-580, hsa-mir-581, hsa-mir-582, hsa-mir-584, hsa-mir-586, hsa-mir-588, hsa-mir-589, hsa-mir-591, hsa-mir-6070, hsa-mir-6084, hsa-mir-609, hsa-mir-6125, hsa-mir-625, hsa-mir-627, hsa-mir-628, hsa-mir-630, hsa-mir-636, hsa-mir-640, hsa-mir-647, hsa-mir-6511a-1, hsa-mir-6511b-1, hsa-mir-6511b-2, hsa-mir-6512, hsa-mir-6514, hsa-mir-6516,
hsa-mir-664a, hsa-mir-6717, hsa-mir-6734, hsa-mir-6735, hsa-mir-6739, hsa-mir-6759, hsa-mir-6761, hsa-mir-6766, hsa-mir-6770-1, hsa-mir-6770-3, hsa-mir-6780a, hsa-mir-6781, hsa-mir-6783, hsa-mir-6802, hsa-mir-6803, hsa-mir-6804, hsa-mir-6809, hsa-mir-6810, hsa-mir-6812, hsa-mir-6816, hsa-mir-6827, hsa-mir-6832, hsa-mir-6837, hsa-mir-6838, hsa-mir-6840,
hsa-mir-6843, hsa-mir-6844, hsa-mir-6848, hsa-mir-6849, hsa-mir-6852, hsa-mir-6853, hsa-mir-6854, hsa-mir-6856, hsa-mir-6859-1, hsa-mir-6859-3, hsa-mir-6861, hsa-mir-6862-1, hsa-mir-6862-2, hsa-mir-6864, hsa-mir-6865, hsa-mir-6866, hsa-mir-6869, hsa-mir-6874, hsa-mir-6877, hsa-mir-6878, hsa-mir-7109, hsa-mir-7110, hsa-mir-7111, hsa-mir-761, hsa-mir-762,
hsa-mir-7851, hsa-mir-8077, hsa-mir-877, hsa-mir-933, hsa-mir-939, hsa-mir-95
